Organism: Homo sapiens
Source: GeneSigDB
Tissue: Bladder
Study organism: Human
Platform: Custom cDNA Array
Source paper: PMID 17349526, Table11

Genes (31):
ACVR1B, ARAF, CCL2, CCN1, CCN2, CCR2, CDK2, CXCR4, FASLG, FBLN5, FGF2, FOS, HLA-DPA1, KLF10, KLF9, MAPK3, MGP, MMP25, MMP3, MMP7, PDGFRA, RAB27A, RAPGEF5, SKAP1, TIE1,
TP53BP2, USP11, VIM, ZFP36, ZNF177, ZNF32

Signature: Bladder_Ewis06_38genes
Table 1: Genes differentially up-regulated in SCC of the bladder compared to normal urothelium MHC = major histocompatibility complex; TGF = transforming growth factor.
